Set: hsa-let-7d
Species: Homo sapiens
Database: Harmonizome dataset TargetScan Predicted Conserved microRNA Targets
Description: microRNA let-7d. microRNAs (miRNAs) are short (20-24 nt) non-coding RNAs that are involved in post-transcriptional regulation of gene expression in multicellular organisms by affecting both the stability and translation of mRNAs. miRNAs are transcribed by RNA polymerase II as part of capped and polyadenylated primary transcripts (pri-miRNAs) that can be either protein-coding or non-coding. The primary transcript is cleaved by the Drosha ribonuclease III enzyme to produce an approximately 70-nt stem-loop precursor miRNA (pre-miRNA), which is further cleaved by the cytoplasmic Dicer ribonuclease to generate the mature miRNA and antisense miRNA star (miRNA*) products. The mature miRNA is incorporated into a RNA-induced silencing complex (RISC), which recognizes target mRNAs through imperfect base pairing with the miRNA and most commonly results in translational inhibition or destabilization of the target mRNA. The RefSeq represents the predicted microRNA stem-loop. [provided by RefSeq, Sep 2009] (NCBI Entrez Gene Database, 406886)
Link: http://www.targetscan.org/cgi-bin/targetscan/vert_70/targetscan.cgi?mirg=hsa-let-7d
Set type: microRNA
Association: target gene-microRNA associations predicted using conserved miRNA seed sequences
Measurement: association by computational motif search

Genes (1063):
ERCC6, DNA2, FIGNL2, COIL, GNPTAB, KCNJ11, LRIG3, LRIG2, MAP4K3, TRIM71, HAND1, TGFBR1, ACVR1C, THAP9, KHNYN, ZNF583, ZNF322, SLC35D2, MRS2, ARHGEF38, LIN28B, GDF6, C9orf40, CPEB1, RNF170,
DDI2, SERF2, DVL3, UHRF2, C8orf58, ADAMTS8, CCNF, HMGA2, MED8, BRF2, ZNF341, ZNF347, RPUSD3, THRSP, RAMAC, ADRB2, YOD1, MED28, DDX19A, DDX19B, HIF1AN, CNTRL, SRD5A3, DPH3, MSR1,
COL1A2, KCTD21, APBB3, CPA4, DORIP1, AHCTF1, BRWD1, PXT1, STX3, SMIM3, CASP3, FRAS1, TMEM234, ACSL6, SEMA4F, GJC1, USP12, CD200R1, IGSF1, SYNC, NAP1L1, GEMIN7, MAP3K1, TNFSF9, ZFYVE26,
LIPT2, PALD1, ATPAF1, CCL7, ZNF202, QARS, PLEKHG6, FIGN, POLR2D, CEMIP2, COL3A1, ZNF197, PLA2G3, AMT, RRM2, MAPK6, NGF, NEK3, CCNJ, TTC31, GALNT1, BEGAIN, UTRN, SNX6, XKR8,
SMUG1, TGFBR3, KLHL31, SLC25A18, CCR7, TRMT13, CDC34, TBKBP1, ACTR10, USP38, ZNF879, FBXL12, KLHDC8B, TTLL4, PRTG, OLFM4, CYB561D1, SLC5A9, NPHP3, COL4A6, LSM11, SFT2D3, DPP3, CDV3, DLGAP4,
GCNT4, PDPR, SCN11A, KLHL6, ZNF473, FZD4, UFM1, PEX11B, ZC3H3, POLL, CLCN5, IGF2BP3, FGD6, ARID3B, ABCC5, PLEKHG7, TXLNG, SUB1, FAS, FRMD4B, PRPF38B, SLC60A1, SEMA4C, CLDN12, SLC52A3,
PLXNC1, EDN1, CLP1, PAG1, PLXND1, B3GNT1, PRMT2IP, SLC20A1, SLC30A6, RSPO2, CTHRC1, SMARCAD1, E2F5, CEP135, PLEKHA8, LINGO1, SYNCRIP, RASGRP1, SCD, DMD, ARHGAP28, GNG5, TP53, ST8SIA1, CCDC71L,
NDST2, WIPI2, DTX2, ZNF689, TAF9B, DAGLA, ABCB9, IL13, SLC66A1, GATM, WARS2, SLC25A27, SIRAL2, EIF4G2, PPT2, ADAMTS15, PIGA, PPP1R15B, ZNF280B, SLC12A9, MGAT4A, CLDN16, HTR1E, IGF2BP2, GALE,
IQCB1, ATP2A2, ZNF354A, CRCT1, PTAFR, PUDP, TRANK1, ESPL1, HDX, ZSWIM5, IMPG2, GPCPD1, COL14A1, XK, ELP1, AURKB, CPM, RIOK3, STEAP3, PRDM2, BACE2, ZNF200, LIPH, STK40, PDE12,
RANBP2, RNF20, FASLG, ADRB3, GRID2IP, LIN28A, RUFY2, GALC, ANKRD49, OSMR, RFX6, IRS2, NNT, NME6, GFOD1, GAS7, NHLRC3, PGRMC1, RBMS1, BZW1, HOXD1, ATOSB, LAMP2, IGDCC3, ZNF566,
INTS2, FNDC3A, DNAJA2, LPGAT1, RNF5, BACH1, NRAS, NKAPD1, DHX57, KMT2D, PARP8, ADRB1, LTN1, NTN1, SLC22A23, NUP98, RUFY3, GLRX, FGF11, IGDCC4, CCNY, SLC10A7, ICOS, CDKN1A, ATP8B4,
SMC1A, PARM1, KATNAL1, RDX, INTS6L, OPA3, KCTD17, MXD1, BIN3, SLC25A24, EIF2S2, TRIM41, HMGA1, TMPRSS2, CHUK, CDH22, RGS6, SOWAHA, VCF1, GXYLT1, TTLL6, GAN, USP24, LORICRIN, RIMOC1,
GIPC1, ERGIC1, SYT7, AFF2, HIF3A, RBM38, MYO1F, ARHGEF15, DNAJC1, LBR, C3orf52, MICAL3, GPR132, GYG2, TRABD, MASP1, CEP120, ISLR, EEA1, NOL4L, STARD13, PBX3, PARD6B, AVEN, ZBTB5,
PLEKHO1, DMP1, RAB11FIP4, SLAMF6, STIMATE, ACER3, BZW2, POTEM, TMEM65, RGS16, CYP19A1, TARBP2, CD86, MYCN, NKD1, FAXC, TMEM143, MDM4, LCORL, DCUN1D3, SWT1, E2F6, ACTA1, GTF2I, SEMA4G,
TGDS, MARS2, FBXO32, GDPD1, PRSS22, SFMBT1, NME4, RTCA, WDR37, CGNL1, XRN1, OPRM1, RAB3GAP2, AMER3, USP32, SNX16, ANKRD46, ATG4B, PBX1, LGR4, OSBPL3, GPR156, CRBN, DPF2, PLPP6,
BTBD3, FAM135A, EFHD2, ZNF784, CPD, ABHD17C, PLEKHH1, ENTREP2, SLC2A12, SMAP2, TRHDE, ANKRD28, PM20D2, ANKRA2, SEC14L1, PIK3IP1, ZPLD1, ARL4D, EDEM3, CCL3, SLC5A6, KCNQ4, YIPF1, SPRYD4, SLC4A4,
FOXP2, MAP4K4, CTPS1, S100A8, NXT2, PLD5, DDN, NDST3, SCYL3, NYNRIN, COL24A1, KCTD16, RBFOX1, LY75, RDH10, RBFOX2, ZNF710, ATXN7L2, SLC6A1, ELF4, HABP4, WASL, B3GAT3, MEIS2, EPHA4,
CYP46A1, KLHL23, RCN1, SSH1, PHOSPHO2-KLHL23, EEF2K, GAREM1, DLST, DUSP1, SLC38A9, UHRF1, FNIP1, ZNF641, GALNT2, SNAI3, B3GNT7, PAK1, THOC2, BEND4, AEN, KATNBL1, CDCA8, CHSY3, PKIA, GALNT15,
PRKAA2, SENP5, SOX6, E2F2, COL1A1, RAG1, SYT1, ERO1A, HOXA9, SLC31A2, NIPAL4, GOLT1B, HDLBP, HIC2, HBEGF, COL15A1, SBNO1, AKAP6, CACNG4, MFSD8, PPP2R2A, BTBD9, GHR, ARL6IP6, CANT1,
TSC22D2, GABRA6, TAB2, GREB1, GK5, USP6, CPEB2, NID2, PMAIP1, ZFYVE16, IGF2BP1, NEFM, SESTD1, SENP2, ARK2C, SLC16A14, COL4A2, NTRK3, PLCXD3, IGF1R, ABCC10, DUSP4, ADIPOR2, TMPPE, STARD3NL,
ALKBH1, POLR3D, SLC6A15, CERCAM, COL5A2, GPAT4, IL6R, GPR26, SNX1, PPARGC1B, AASS, SLF2, SYT2, CMTM6, FNDC3B, CHD4, RNF7, CCDC141, SOX13, MLLT10, NIPA1, FARP1, IL6, TRMT1L, HELZ,
AGO4, RALB, AKAP19, ADAMTS5, STXBP5, CAPN3, PHACTR2, NPEPL1, KIFC2, KLF9, CDC25A, EGLN2, STRBP, SNAP23, UBXN4, UBE2G2, ABL2, GRK3, ACVR2A, MED6, GOLGA7, TIMM17B, BCAP29, CPED1, PTPRU,
POGZ, SLC16A9, DYRK1A, PTPRO, LMX1A, GDAP2, DCAF15, ZNF644, TET2, GRPEL2, LIMD2, RALGPS1, SEMA3F, EOGT, THBS1, USP44, SEC14L5, IL10, TMEM121B, TSC1, TSPEAR, EZH1, COL4A1, AFDN, CNOT2,
SLC25A4, USP47, RTL9, MTUS1, SEC31B, DNAAF9, PBX2, ZCCHC3, CHRD, POGLUT1, DENND11, ACER2, EPHA3, STARD9, TRPM6, SP8, GNAT1, MBD2, MEX3A, TLNRD1, BCL2L1, OLR1, AGO1, GRIK2, TPP1,
CDK14, ARRDC4, MATCAP1, SLC30A4, RNF44, UTP15, SLC16A10, SKIDA1, RTKN, ELOVL4, CTSC, ENTPD7, CLASP2, ARHGEF7, COL4A5, SUCLG2, PDP2, RICTOR, LIMK2, ANGPTL2, VASH2, UGGT1, CAP1, VPS26B, ETNK2,
CEP20, CALN1, ARL5A, TMEM41A, SH2B3, NLK, CEP85L, PLD3, RAB22A, SULF2, IDH2, ZNF512B, YPEL2, TSPYL5, CBX2, SWSAP1, NRARP, CTNS, RORC, AGO3, SDK1, TMC7, KREMEN1, PRR18, GPR137,
POU2F2, UNC5A, DYRK2, RNF38, GNAL, CPSF4, HAS2, SPINDOC, DSG3, DCUN1D2, USP21, NEXMIF, MGA, MEIS3, SMARCC1, NSD1, MMP11, TUSC2, ZNF697, SMCR8, LCOR, ACVR1B, CD200, CCNJL, SLC46A3,
NAA30, CRTAP, BTG2, MOB4, VSNL1, TMEM135, HSPE1-MOB4, BRWD3, STAB2, CACFD1, LOXL4, IKZF2, ADAMTS1, ITGB3, SLC31A1, CBX5, MAPK11, BTF3L4, LMLN, MEF2C, CRB2, PPARGC1A, AP1S1, PALM3, NOVA1,
SLC37A4, AKT2, DLC1, CCND2, VAV3, AMMECR1L, BRD3, APBA1, FAM234B, SPEG, PCGF3, INO80D, VGLL3, COL9A3, PCDH19, RAB40C, ZKSCAN5, SNN, DZIP1, MDFI, CACNA1I, TMEM26, ZNF24, TBX5, SRGAP3,
PAPPA, SLCO5A1, INPP5A, LOXL3, MYRIP, TRIB1, TASOR, ARID3A, LRFN4, SLC9A9, CPEB3, CALM1, P2RX1, POC1B-GALNT4, HTR4, GALNT4, BLOC1S5, PNKD, IKBKE, PANX2, MIB1, YTHDF3, TIA1, PTAR1, CERS2,
SULF1, COL11A1, FGF5, SEC24C, STK24, RB1, DKK3, STRN, GOPC, SYT11, ARMC8, ZNF275, TECPR2, PSORS1C2, NOS1, TRIB2, MTDH, LEPROTL1, STYX, LDB3, ULK2, KCNC1, PDGFB, SBK1, MON2,
RRAGD, SOCS4, SREK1, OTUB2, DAPK1, ARHGAP20, DNAJB9, CEBPD, FAM43A, CCNT2, CASKIN1, IGF1, TMPO, RNF8, PACS2, AMOT, TMOD2, SNX30, ERCC4, MYCL, MAP3K2, NCOA3, WNK3, SLC45A4, DCAF8,
BCAT1, ATF7, BSN, MARCHF9, CHST3, HOOK1, LRATD2, FZD3, CTIF, RRP1B, MFAP3L, GABPA, PLAGL2, KCNC4, SIM2, TSPAN2, STX17, FBXL19, FKBP10, ATP7B, NKIRAS2, SMAD2, INSR, PXDN, ADAMTS14,
RPS6KA3, MLXIP, TNFRSF1B, GSG1L, SREK1IP1, DENND6A, ATG16L1, SH3RF3, CRY2, HECTD4, DUSP16, SYNJ2BP, HOXC11, WNT1, TEAD3, GAB2, TNFAIP3, TTL, TXLNA, DUSP9, NCOA1, SECISBP2L, UBFD1, RAB8B, PLXNA4,
LBH, SLC30A7, RAB15, IFNLR1, CEP164, SLC7A14, ZNF652, PYGO2, TMED5, KIF1B, CHD9, CDK6, RBMS2, CCND1, ARPP19, MIEF1, A1CF, TET3, CHD7, MYCBP, DUSP7, ITGB8, CDC14B, RASL10B, ITGA11,
ZNF81, IRGQ, SPTBN4, CDC42SE1, SLC8A2, MOSMO, PLA2G15, PPTC7, CACNA1D, TAOK1, ZBTB10, PHF8, SPATA2, SAMTOR, DOCK3, EPB41, PTP4A2, FHIP2B, NLN, MTMR12, TRIOBP, MEGF11, LRRC10B, LUC7L3, ATXN7L3,
LRRC8B, PTPRD, SLC1A4, CPEB4, HK2, BCL7A, NCOR1, NEMP1, SCRT2, BLOC1S6, NRK, YAF2, USP20, BAHD1, HS2ST1, C1GALT1, MTPN, ZNF362, SOST, IGLON5, CD276, PPP1R16B, SRGAP1, SPCS3, NUMBL,
FOXP1, CASK, PRDM1, ZBTB39, MBTPS2, TTC39C, EDA, LRRC20, RIMKLA, CSRNP3, IPO9, CBFA2T3, LIMD1, SCN5A, SPIRE1, FRS2, NEDD4L, KIAA0930, GABBR2, ZSWIM4, NHLRC2, L2HGDH, DNAL1, HCFC2, FBXO45,
MAPK9, KLF8, ONECUT2, TSPAN18, HIC1, FREM2, APC2, CCDC93, ASPNAT, HIPK2, PGM2L1, ELK4, ATG9A, SCARA3, DTX4, PRR14L, MYO5B, CUX1, PURB, SURF4, ETNK1, DICER1, TEX261, B3GAT1, ADCY9,
RUNX1T1, ACVR2B, KPNA4, DPYSL3, MNT, ZNF740, DCX, ZNF516, H2AZ2, APPBP2, PPARA, MTMR3, RNMT, ATP2B4, NAPEPLD, CYTH3, SMIM13, SLC4A7, MAPK1IP1L, ICMT, ARFGEF3, BLTP3A, VANGL2, ASPHD2, DIPK2B,
BNC2, KCMF1, PEG10, CBL, CACNA1E, HLF, TRIM67, SCN4B, LDLRAD4, UCHL5, FOXN3, PCYT1B, PRRX1, CNOT6L, C1orf21, POU2F1, KPNA1, ANKRD12, ZMAT3, AKAP5, MGLL, TOB2, SAP30L, TMTC3, ATAD2B,
MOB3B, TOR1AIP2, CALU, TMEM178B, EGR3, ALPK3, PHC3, ATXN7L3B, VCPIP1, DLGAP1, SGCD, NMNAT2, PITPNM3, SAMD12, CHIC1, KIAA1549, MAP3K3, PRKAB2, ST3GAL1, SOCS7, UBN2, GNS, GRIN3A, RIMS3, OTUD3,
ANKFY1, ZNF282, SCUBE3, ANKRD52, ATXN1L, AP4E1, XYLT1, MEF2D, AAK1, KCTD10, ANKRD33B, BBX, MVB12B
